neurodegeneration with brain iron accumulation 5
Danio rerio, Alliance of Genome Resources disease annotations

A neurodegeneration with brain iron accumulation that has material basis in X-linked dominant inheritance of mutation in the WDR45 gene on chromosome Xp11.23.

Identifier: DOID:0110739
Synonyms: BETA-PROPELLER PROTEIN-ASSOCIATED NEURODEGENERATION; BPAN; NBIA5; SENDA; STATIC ENCEPHALOPATHY OF CHILDHOOD WITH NEURODEGENERATION IN ADULTHOOD
Parent terms: is a X-linked dominant disease; is a neurodegeneration with brain iron accumulation
Evidence codes: IEA electronic annotation

Associated genes (3):
- wdr45 (WD repeat domain 45): implicated via orthology, IEA based on WDR45 (Hsa), Wdr45 (Mmu)
- wipi1 (WD repeat domain, phosphoinositide interacting 1): implicated via orthology, IEA based on ATG18 (Sce)
- wipi2 (WD repeat domain, phosphoinositide interacting 2): implicated via orthology, IEA based on ATG18 (Sce)
